Gene set: SKLU1
Species: Homo sapiens
Database: Harmonizome dataset CCLE Cell Line Gene Mutation Profiles
Description: Non-small cell lung cancer cell line. (BRENDA Tissue and Enzyme Source Ontology, BTO_0003029)
Set type: cell line
Association: gene-cell line associations by mutation of gene in cell line
Measurement: gene mutation by hybrid capture sequencing

Genes (111):
- PCM1 (pericentriolar material 1)
- CDC73 (cell division cycle 73)
- CARD10 (caspase recruitment domain family member 10)
- APC (APC regulator of Wnt signaling pathway)
- TMEM123 (transmembrane protein 123)
- CLTCL1 (clathrin heavy chain like 1)
- PXDN (peroxidasin)
- CSMD3 (CUB and Sushi multiple domains 3)
- EPHB1 (EPH receptor B1)
- TMEM200A (transmembrane protein 200A)
- ARID1A (AT-rich interaction domain 1A)
- PRKCE (protein kinase C epsilon)
- KIT (KIT proto-oncogene, receptor tyrosine kinase)
- EIF2AK3 (eukaryotic translation initiation factor 2 alpha kinase 3)
- NUP133 (nucleoporin 133)
- FANCI (FA complementation group I)
- DNAH8 (dynein axonemal heavy chain 8)
- XPO5 (exportin 5)
- SCRIB (scribble planar cell polarity protein)
- AMER1 (APC membrane recruitment protein 1)
- NCOA3 (nuclear receptor coactivator 3)
- EXT1 (exostosin glycosyltransferase 1)
- EPHB6 (EPH receptor B6)
- MYO3A (myosin IIIA)
- PGR (progesterone receptor)
- ASTN1 (astrotactin 1)
- MLLT1 (MLLT1 super elongation complex subunit)
- GUCY2C (guanylate cyclase 2C)
- DST (dystonin)
- PAX3 (paired box 3)
- POU5F1B (POU class 5 homeobox 1B)
- C1QTNF12 (C1q and TNF related 12)
- KRAS (KRas proto-oncogene, GTPase)
- NLRP10 (NLR family pyrin domain containing 10)
- ADAMTS2 (ADAM metallopeptidase with thrombospondin type 1 motif 2)
- RASGRF1 (Ras protein specific guanine nucleotide releasing factor 1)
- FBN1 (fibrillin 1)
- WNK1 (WNK lysine deficient protein kinase 1)
- CEP43 (centrosomal protein 43)
- ROBO2 (roundabout guidance receptor 2)
- ADAM17 (ADAM metallopeptidase domain 17)
- AKAP12 (A-kinase anchoring protein 12)
- MED13L (mediator complex subunit 13L)
- ADAM28 (ADAM metallopeptidase domain 28)
- GLYATL2 (glycine-N-acyltransferase like 2)
- KLK7 (kallikrein related peptidase 7)
- ADCK1 (aarF domain containing kinase 1)
- PRKD3 (protein kinase D3)
- MAP3K14 (mitogen-activated protein kinase kinase kinase 14)
- FASN (fatty acid synthase)
- EPHA6 (EPH receptor A6)
- ABCC3 (ATP binding cassette subfamily C member 3)
- NCAM1 (neural cell adhesion molecule 1)
- TP53 (tumor protein p53)
- ITPR2 (inositol 1,4,5-trisphosphate receptor type 2)
- HNF1A (HNF1 homeobox A)
- MCM3AP-AS1 (MCM3AP antisense RNA 1)
- OR2L13 (olfactory receptor family 2 subfamily L member 13)
- HIF1A (hypoxia inducible factor 1 subunit alpha)
- DUSP6 (dual specificity phosphatase 6)
- ZNF423 (zinc finger protein 423)
- TRIM33 (tripartite motif containing 33)
- VEGFC (vascular endothelial growth factor C)
- HDAC3 (histone deacetylase 3)
- FLI1 (Fli-1 proto-oncogene, ETS transcription factor)
- SEPTIN9 (septin 9)
- CCNA1 (cyclin A1)
- KMT2C (lysine methyltransferase 2C)
- DCLK1 (doublecortin like kinase 1)
- PCDH15 (protocadherin related 15)
- EPHB4 (EPH receptor B4)
- TRPS1 (transcriptional repressor GATA binding 1)
- PDGFRA (platelet derived growth factor receptor alpha)
- RIMS2 (regulating synaptic membrane exocytosis 2)
- KDM6A (lysine demethylase 6A)
- ILK (integrin linked kinase)
- GRIA3 (glutamate ionotropic receptor AMPA type subunit 3)
- LSP1 (lymphocyte specific protein 1)
- CHD1 (chromodomain helicase DNA binding protein 1)
- PKHD1 (PKHD1 ciliary IPT domain containing fibrocystin/polyductin)
- INHBA (inhibin subunit beta A)
- FN1 (fibronectin 1)
- TAF1L (TATA-box binding protein associated factor 1 like)
- FLT4 (fms related receptor tyrosine kinase 4)
- BRD2 (bromodomain containing 2)
- SOS1 (SOS Ras/Rac guanine nucleotide exchange factor 1)
- CNTN1 (contactin 1)
- TTN (titin)
- PTPRD (protein tyrosine phosphatase receptor type D)
- MYO18B (myosin XVIIIB)
- NUMA1 (nuclear mitotic apparatus protein 1)
- LRP1 (LDL receptor related protein 1)
- HEPH (hephaestin)
- RECQL4 (RecQ like helicase 4)
- LTBR (lymphotoxin beta receptor)
- LDHA (lactate dehydrogenase A)
- RAPGEF2 (Rap guanine nucleotide exchange factor 2)
- ALPK2 (alpha kinase 2)
- CREB3L2 (cAMP responsive element binding protein 3 like 2)
- MTUS2 (microtubule associated scaffold protein 2)
- NIN (ninein)
- COQ8A (coenzyme Q8A)
- MAML3 (mastermind like transcriptional coactivator 3)
- GRK4 (G protein-coupled receptor kinase 4)
- FGFR3 (fibroblast growth factor receptor 3)
- LRRK1 (leucine rich repeat kinase 1)
- GAK (cyclin G associated kinase)
- TNN (tenascin N)
- CILK1 (ciliogenesis associated kinase 1)
- SLC6A8 (solute carrier family 6 member 8)
- PRKDC (protein kinase, DNA-activated, catalytic subunit)
